Organism: Sus scrofa
Source: Gene Ontology annotations
Aspect: molecular function
Evidence codes: IBA biological aspect of ancestor

Genes annotated directly (1):
- HAMP (hepcidin antimicrobial peptide): enables, IBA

GO term: iron ion transmembrane transporter inhibitor activity
Binds to and stops, prevents, or reduces the activity of an iron ion transmembrane transporter.
Identifier: GO:0097690
Synonyms: iron channel inhibitor activity
Parent terms: is a transporter inhibitor activity
